# primary failure of tooth eruption

Organism: Danio rerio
Source: Alliance of Genome Resources disease annotations
Evidence codes: IEA electronic annotation

A tooth disease characterized by incomplete tooth eruption despite the presence of a clear eruption pathway that has material basis in heterozygous mutation in the PTHR1 gene on chromosome 3p21.31.

Associated genes (1):
- pth1r (parathyroid hormone 1 receptor): implicated via orthology, IEA based on PTH1R (Hsa)

Identifier: DOID:0111341
Synonyms: dental noneruption; PFE; Posterior Openbite, Familial; POSTERIOR OPENBITE MALOCCLUSION, FAMILIAL; Primary Failure of Eruption, Nonsyndromic; Primary Retention of Teeth
Parent terms: is a autosomal dominant disease; is a tooth disease
